GO term: negative regulation of septation initiation signaling
Species: Schizosaccharomyces pombe
Database: Gene Ontology annotations
Description: Any process that stops, prevents, or reduces the frequency, rate or extent of septation initiation signaling.
Identifier: GO:0031030
Synonyms: down regulation of septation initiation signaling; down-regulation of septation initiation signaling; downregulation of septation initiation signaling; negative regulation of septation initiation network; negative regulation of septation initiation signalling
Parent terms: is a regulation of septation initiation signaling; is a negative regulation of small GTPase mediated signal transduction
Regulates: negatively regulates septation initiation signaling
Aspect: biological process
Evidence codes: EXP inferred from experiment; IBA biological aspect of ancestor; IGI genetic interaction; IMP mutant phenotype; IPI physical interaction; NAS non-traceable author statement

Genes annotated directly (17):
- par1 (serine/threonine protein phosphatase PP2A regulatory subunit B-56 Par1): involved in, IMP PMID:10757751; IGI with spg1 PMID:11707284
- par2 (serine/threonine protein phosphatase PP2A regulatory subunit B-56 Par2): involved in, IMP PMID:10757751
- csc4 (protein Csc4): involved in, IMP PMID:22119525; IPI with csc1 PMID:38865179; NAS PMID:38865179
- cdc16 (two-component GAP Cdc16): involved in, IGI with spg1 PMID:9742395; IBA
- pab1 (serine/threonine protein phosphatase PP2A regulatory subunit B-55 Pab1): involved in, IGI with etd1 PMID:20876564
- ppa3 (protein phosphatase type 2A): involved in, IMP PMID:22119525; IGI with cdc11 PMID:38865179; NAS PMID:38865179
- byr4 (two-component GAP Byr4): involved in, EXP (happens during mitotic interphase) PMID:10799520; IGI with spg1 PMID:9742395; IBA
- hhp1 (serine/threonine protein kinase (CK1 family) Hhp1): involved in, EXP PMID:24055157
- hhp2 (serine/threonine protein kinase (CK1 family) Hhp2): involved in, EXP PMID:24055157
- fin1 (NIMA-like serine/threonine protein kinase Fin1): involved in, EXP PMID:15132994
- dma1 (mitotic spindle checkpoint ubiquitin ligase Dma1): involved in, IMP PMID:12479804; IMP PMID:21131906; IMP PMID:22669973; IPI with sid4 PMID:29975113
- csc3 (WD repeat-containing protein): involved in, IMP PMID:22119525; IPI with csc1 PMID:38865179; NAS PMID:38865179
- paa1 (serine/threonine protein phosphatase PP2A scaffold subunit Paa1): involved in, IMP PMID:22119525; NAS PMID:38865179
- dnt1 (nucleolar protein Dnt1): involved in, IMP PMID:17538026
- sid4 (SIN component scaffold protein Sid4): involved in, EXP PMID:24055157
- csc1 (FHA domain-containing protein): involved in, IGI with cdc16 PMID:22119525; IMP PMID:22119525; IGI with cdc16 PMID:38865179; NAS PMID:38865179
- csc2 (FAR complex subunit Csc2): involved in, IMP PMID:22119525; IPI with csc1 PMID:38865179; NAS PMID:38865179

Complexes and other annotated entities (1):
- FAR/SIN/STRIPAK complex: involved in, NAS PMID:38865179
